# 'de novo' IMP biosynthetic process

Organism: Dictyostelium discoideum
Source: Gene Ontology annotations
Aspect: biological process
Evidence codes: IBA biological aspect of ancestor; IEA electronic annotation; ISS sequence or structural similarity

The chemical reactions and pathways resulting in the formation of IMP, inosine monophosphate, by the stepwise assembly of a purine ring on ribose 5-phosphate.

Genes annotated directly (2):
- purH (AICAR transformylase / IMP cyclohydrolase): acts upstream of or within, ISS | involved in, IBA; IEA
- purN (phosphoribosylglycinamide formyltransferase): involved in, IEA; IBA

Genes annotated directly: involved in, IEA (5):
- purB (adenylosuccinate lyase)
- purC/E (phosphoribosylaminoimidazole carboxylase)
- purD (phosphoribosylamine-glycine ligase)
- purF (phosphoribosylpyrophosphate amidotransferase)
- purL (phosphoribosylformylglycinamide synthase)

Identifier: GO:0006189
Synonyms: 'de novo' IMP anabolism; 'de novo' IMP biosynthesis; 'de novo' IMP formation; 'de novo' IMP synthesis
Parent terms: is a IMP biosynthetic process
